Organism: Homo sapiens
Source: Enrichr library Virus-Host PPI P-HIPSTer 2020
Set type: human proteins that interact, or are predicted to interact, with a virus or viral protein
Resource: http://phipster.org/

Genes (49):
ABL1, APP, ATM, BAG3, BRCA1, CALR, CBX5, CD8A, CSNK2A1, CTNNB1, CUL1, CUL3, DIAPH1, EP300, ESR1, EVL, EZR, FASLG, FN1, GRB2, HSP90AA1, HSP90AB1, LILRB1, MSN, PAICS,
PKM, PLEC, SFN, SQSTM1, SRC, SRPK2, STAT1, STAT3, TAP2, TARS1, TERF1, TERF2, TP53, TRAF2, TRIB3, VARS1, VCAM1, VCP, YWHAB, YWHAE, YWHAG, YWHAH, YWHAQ, YWHAZ

Gene set: Norovirus GII/Hu/JP/2007/GII.P21_GII.21/Kawasaki/YO284 full_polyprotein 1..1699
